# phosphatidylinositol 3-kinase signaling

Organism: Homo sapiens
Source: Harmonizome dataset GO Biological Process Annotations
Set type: biological process
Association: gene-biological process associations from curated gene annotations
Measurement: association by literature curation

A series of reactions within the signal-receiving cell, mediated by the intracellular phosphatidylinositol 3-kinase (PI3K). Many cell surface receptor linked signaling pathways signal through PI3K to regulate numerous cellular functions. (Gene Ontology, GO_0014065)

Genes (24):
C1QBP, EDN1, ERBB2, ERBB3, GATA3, HTR2A, HTR2B, IGF1R, IRS1, LTK, NF1, NYAP1, NYAP2, PIK3CB, PIK3CD, PIK3CG, PIK3R1, PIK3R2, PIK3R5, PLEKHA1, PREX2, SIRT2, TSC2, TYRO3

Link: http://amigo.geneontology.org/amigo/term/GO:0014065
